SPDEF (SAM pointed domain containing ETS transcription factor)
Homo sapiens, ChEA3 tissue library, urinary

Content: genes co-expressed with the factor in samples of this tissue

Co-expressed genes (300):
SCGB2A1, SCGB1D4, SCGB2A2, BEX5, RP11-790I12.6, AQP5, CPLX2, FOXA2, CAMP, RP11-1267H10.4, LEFTY1, RP11-793H4.1, GLYATL2, MROH2A, ESR1, RP11-704M14.2, ELAPOR1, TFF3, ZNF773, UGT2B11, CCNA1, AC007136.1, PGR, EYA2, WIF1,
DTNA, HHATL, PROSER1, SOHLH1, CREB3L4, UGT1A6, RP11-618I10.3, SOX17, SCGB1D1, RP11-468N14.7, IHH, RPL13AP17, APOBEC1, KLK14, RP11-468N14.5, RP11-468N14.1, OBP2B, FAM181A, UGT2A3, DLX5, KCNH3, STX18, AMBP, SCGB1D2, TMPRSS11E,
GLYATL3, RP11-468N14.09, RP5-1025A1.2, RP11-618I10.1, ORM1, ORM2, RP13-644M16.4, CAPS, CRIP1, UGT2B10, UGT2B4, HPX, UGT2B28, UGT2B29P, TRBV10-2, AC007908.1, ITIH1, AHSG, F2, RP11-492O8.1, RP11-468N14.3, HP, NXF3, TCP11X3P, APOA4,
UGT2B17, APOA1, UGT2B15, RP3-431A14.4, APOH, MSX1, UGT1A4, SERPINC1, RP5-964H19.2, RP11-65J3.6, DEFA5, DEFA6, ELP3, SI, APOC3, LCT, CTD-2005D20.1, MAT1A, PPP1R1B, CCNB1IP1P2, CYP3A4, APOA2, CRP, IGLC5, AC073135.4,
TF, CLCA1, IGKV1OR9-1, KLK4, TRAV36DV7, RP4-608O15.3, CRACR2B, SMIM22, RP11-1267H10.3, SERPINA11, VTN, GALNT4, APCS, IGHV3-52, APOA5, USP40, FGA, IGKV3D-20, ITIH4, LYRM2, UGT1A10, BTNL3, GPA33, CFHR2, REG3A,
FGG, TMEM210, EPHX1, TRBV12-5, UGT1A3, PDIA2, THBS4, ITIH3, TRBJ1-4, KLK11, ANO1, RP11-53M11.5, MEP1A, DLX6, C3P1, IGHV3OR16-8, MYO1A, AC093063.2, CCL25, APOC4-APOC2, RP11-642E20.3, RCC2P3, RP11-468N14.6, SPOPL, VTCN1,
PMVK, CPLX3, UGT1A1, KRTCAP3, TAF12, OR7E161P, RP11-1267H10.2, SLC25A35, SELENBP1, FTH1P22, DHRS7, TAS1R1, OTC, STXBP6, LGALS3, LGR5, CYP2E1, RPL23AP27, FAIM2, TRAV6, RAB25, AC008427.2, HAO1, BPIFB2, ALB,
RP11-143E21.1, ZG16B, C8B, TRIM50, GIP, AKR1C4, PRKCD, TPSP2, HPR, CEACAM18, AKAP19, GRPEL2P1, SNRPCP14, SERPIND1, FGB, DMBT1, BTF3L4P4, UGT1A2P, RHEX, CYP4X1, PRR15, ST6GALNAC1, SLC39A11, RBP2, ITIH2,
TNFSF15, TRBV7-8, GALNT10, IGHV3-35, USP32P3, SLC22A1, SCGB3A1, TRBV15, LGALS4, MLPH, C8A, C9, CFHR5, ASGR2, CRYBA4, SLCO1B1, XBP1, PIAS3, OTOR, VCF2, RP11-404K5.2, RP11-142C4.5, AC006960.5, CPB2, UGT1A5,
GCNT1, PGC, B4GALNT3, ARG1, IGLV5-37, ERVK3-1, MKRN1, OR7E110P, MLN, RP5-1050K3.3, MS4A12, KAZALD1, UGT2B27P, ARSH, RP11-1267H10.1, ANKRD65, OR7E158P, WDR82, KCNN4, CXCL17, C4BPA, ITGB7, SDCBP2, IGKV2OR2-8, NQO1,
C4orf51, SLPI, ERGIC1, TRBJ1-6, NENFP2, RP11-627D16.2, CFHR1, PON1, RPS28P7, CREB3L3, SLC25A47, TSKU, TRBV5-6, ST3GAL4, IGLV4-3, TFR2, APOC4, MMEL1, CYP2A6, CPS1, CYB5R1, LAD1, S100A4, RASGRP2, RP11-666A1.4,
MAGEB17, APOC1, NXPE2, ZNF541, AQP12B, GALNT12, PTPN6, F9, AGR2, SLC5A1, ICAM3, AKR1C2, ADH1A, DEGS2, MRPL24, CRYBB1, ZNF692, UGT1A8, TJP3, TMPRSS15, GGCT, GBP2, DAOA, PSMB8, TWF1
